STOML1 (Homo sapiens): relations recorded in curated interaction databases

STOML1 interacts with APP (BioGRID) [PMID 21832049]; CDK2 (IntAct/BioGRID) [PMID 23082202]; E2F1 (IntAct/BioGRID) [PMID 20195357]; FBXW7 (IntAct/BioGRID) [PMID 23082202]; FHIP2A (IntAct) [PMID 34882091]; HNF4A (BIND) [PMID 14988562]; IL13RA2 (IntAct/BioGRID) [PMID 28514442]; MBP (BIND) [PMID 10383403]; NUDCD2 (BioGRID) [PMID 32665550]; SLAMF1 (BioGRID) [PMID 26186194, 33961781]; SLC18A2 (BioGRID) [PMID 33961781]; STOM (IntAct) [PMID 19696025].